Structure: posterior lateral line primordium
Species: Danio rerio
Database: Alliance of Genome Resources curated wild-type expression
Description: A migrating group of cells originating from the posterior lateral line placode.  The primordium deposits seven to nine neuromasts and interneuromasts between them during its posterior migration to the tail.
Identifier: ZFA:0001157
Synonyms: posterior lateral line primordia
Parent terms: is a anatomical entity; is a lateral line primordium; part of posterior lateral line system
Child terms with annotated genes: primary posterior lateral line primordium (8); secondary posterior lateral line primordium (10)
Aspect: zebrafish anatomy

Genes expressed here (113):
- cldn7b (claudin 7b): (Pharyngula:Prim-25, RNA in situ) PMID:21144052; (Pharyngula:Prim-5, RNA in situ) PMID:28834538
- smpx (small muscle protein X-linked): (Pharyngula:Prim-5, immunohistochemistry) PMID:38570547
- mmp15b (matrix metallopeptidase 15b): (Pharyngula:Prim-5, RNA in situ) PMID:22684036; (Pharyngula:Prim-25, RNA in situ) PMID:22684036
- ngfrb (nerve growth factor receptor b): (Pharyngula:Prim-15, RNA in situ) PMID:24466042
- grhl1 (grainyhead like transcription factor 1): (Pharyngula:Prim-5, RNA in situ) PMID:25896282
- shroom3 (shroom family member 3): (Pharyngula:Prim-5, RNA in situ) PMID:23136387; (Hatching:Long-pec, RNA in situ) PMID:23136387; 1 more
- cldnb (claudin b): (Pharyngula:Prim-15, RNA in situ) PMID:16678780
- ildr1b (immunoglobulin like domain containing receptor 1b): (Pharyngula:Prim-15, RNA in situ) PMID:24990150; (Pharyngula:Prim-5, RNA in situ) PMID:24990150; 1 more
- axin2 (axin 2 (conductin, axil)): (Pharyngula:Prim-25, RNA in situ) PMID:19000839; (Pharyngula:Prim-25, RNA in situ) PMID:25038040; 9 more
- ncam1a (neural cell adhesion molecule 1a): (Pharyngula:Prim-25, RNA in situ) PMID:11677051
- shtn3 (shootin 3): (Pharyngula:Prim-25, RNA in situ) PMID:31434971
- hspa5 (heat shock protein family A (Hsp70) member 5): (Pharyngula:Prim-25, RNA in situ) PMID:23873374
- gpc1a (glypican 1a): (Pharyngula:Prim-5, RNA in situ) PMID:24244720
- cdh6 (cadherin 6): (Pharyngula:Prim-5, RNA in situ) PMID:16258934; (Pharyngula:Prim-5, RNA in situ) PMID:25603803; 1 more
- cdh1 (cadherin 1, type 1, E-cadherin (epithelial)): (Pharyngula:Prim-5, RNA in situ) PMID:25603803
- epha7 (eph receptor A7): (Pharyngula:Prim-25, RNA in situ) PMID:8806819
- lima1b (LIM domain and actin binding 1b): (Pharyngula:Prim-15, RNA in situ) PMID:26572123; (Pharyngula:Prim-5, RNA in situ) PMID:26572123
- cdh2 (cadherin 2, type 1, N-cadherin (neuronal)): (Pharyngula:Prim-5, RNA in situ) PMID:25603803; (Pharyngula:Prim-5, RNA in situ) PMID:17279575; 3 more
- sema3aa (sema domain, immunoglobulin domain (Ig), short basic domain, secreted, (semaphorin) 3Aa): (Pharyngula:Prim-5, RNA in situ) PMID:10386838
- cxcr4b (C-X-C motif chemokine receptor 4b): (Pharyngula:Prim-5, immunohistochemistry) PMID:24466042; (Pharyngula:High-pec, RNA in situ) PMID:25600875; 24 more
- dld (deltaD): (Pharyngula:Prim-5, RNA in situ) PMID:26395281; (Pharyngula:Prim-15, RNA in situ) PMID:26395281
- tcf7 (transcription factor 7): (Pharyngula:Prim-15, RNA in situ) PMID:21862557; (Pharyngula:Prim-15, RNA in situ) PMID:21862556
- anos1b (anosmin 1b): (Pharyngula:Prim-25, RNA in situ) PMID:18585376; (Segmentation:26+ somites, RNA in situ) PMID:10585565; 5 more
- llgl2 (LLGL scribble cell polarity complex component 2): (Pharyngula:Prim-5, RNA in situ) PMID:19208766; (Pharyngula:Prim-15, RNA in situ) PMID:19208766
- hdac3 (histone deacetylase 3): (Pharyngula:Prim-15, RNA in situ) PMID:26395281
- hoxb6a (homeobox B6a): (Pharyngula:Prim-5, RNA in situ) PMID:24082091; (Pharyngula:Prim-15, RNA in situ) PMID:24082091
- rorb (RAR-related orphan receptor B): (Pharyngula:Prim-25, RNA in situ) PMID:17997606
- gpc1b (glypican 1b): (Pharyngula:Prim-15, RNA in situ) PMID:25600875
- etv4 (ETS variant transcription factor 4): (Pharyngula:Prim-15, RNA in situ) PMID:33330448; (Pharyngula:Prim-15, RNA in situ) PMID:23637337; 23 more
- gpc4 (glypican 4): (Pharyngula:Prim-5, RNA in situ) PMID:27640326; (Pharyngula:Prim-15, RNA in situ) PMID:25600875; 1 more
- dusp6 (dual specificity phosphatase 6): (Pharyngula:Prim-15, RNA in situ) PMID:25038040; (Pharyngula:Prim-25, RNA in situ) PMID:25038040
- hoxc8a (homeobox C8a): (Pharyngula:High-pec, RNA in situ) PMID:24082091; (Pharyngula:Prim-15, RNA in situ) PMID:24082091
- clstn1 (calsyntenin 1): (Pharyngula:Prim-5, RNA in situ) PMID:25009257
- sox21a (SRY-box transcription factor 21a): (Pharyngula:Prim-25, RNA in situ) PMID:25044975
- prkci (protein kinase C, iota): (Pharyngula:Prim-15, RNA in situ) PMID:19208766; (Pharyngula:Prim-5, RNA in situ) PMID:19208766
- tcf7l2 (transcription factor 7 like 2): (Pharyngula:Prim-15, RNA in situ) PMID:21862557
- dkk1b (dickkopf WNT signaling pathway inhibitor 1b): (Pharyngula:Prim-15, RNA in situ) PMID:25038040; (Pharyngula:Prim-15, RNA in situ) PMID:21862556; 13 more
- prox1a (prospero homeobox 1a): (Pharyngula:Prim-5, RNA in situ) PMID:18331627; (Pharyngula:Prim-15, RNA in situ) PMID:29479307
- gnb4b (G protein subunit beta 4b): (Pharyngula:Prim-15, RNA in situ) PMID:24201188
- yap1 (Yes1 associated transcriptional regulator): (Pharyngula:Prim-15, RNA in situ) PMID:29479307
- gdnfa (glial cell derived neurotrophic factor a): (Hatching:Long-pec, RNA in situ) PMID:20974953; (Pharyngula:Prim-5, RNA in situ) PMID:14660438
- anos1a (anosmin 1a): (Pharyngula:Prim-15, immunohistochemistry) PMID:18585376; (Pharyngula:Prim-5, RNA in situ) PMID:30122631; 7 more
- hoxd4a (homeobox D4a): (Pharyngula:High-pec, RNA in situ) PMID:24082091
- atp2b1a (ATPase plasma membrane Ca2+ transporting 1a): (Pharyngula:Prim-25, RNA in situ) PMID:21084119
- fgf10a (fibroblast growth factor 10a): (Hatching:Long-pec, RNA in situ) PMID:25600875; (Pharyngula:Prim-25, RNA in situ) PMID:25038040; 16 more
- eya1 (EYA transcriptional coactivator and phosphatase 1): (Hatching:Pec-fin, RNA in situ) PMID:23873374; (Hatching:Long-pec, RNA in situ) PMID:23873374; 12 more
- negaly6 (neuromast-expressed gpi-anchored lymphocyte antigen 6): (Hatching:Long-pec, RNA in situ) PMID:25586305; (Pharyngula:Prim-5, RNA in situ) PMID:25586305; 1 more
- fgfr1b (fibroblast growth factor receptor 1b): (Pharyngula:Prim-15, RNA in situ) PMID:30122631
- pcsk5a (proprotein convertase subtilisin/kexin type 5a): (Pharyngula:Prim-5, RNA in situ) PMID:20882679; (Pharyngula:Prim-25, RNA in situ) PMID:20882679
- tnfrsfa (tumor necrosis factor receptor superfamily, member a): (Pharyngula:Prim-15, RNA in situ) PMID:16888647
- gnb1a (G protein subunit beta 1a): (Pharyngula:Prim-15, RNA in situ) PMID:24201188
- prpf4 (pre-mRNA splicing tri-snRNP complex factor PRPF4): (Pharyngula:Prim-5, RNA in situ) PMID:30174136
- kremen1 (kringle containing transmembrane protein 1): (Pharyngula:Prim-15, RNA in situ) PMID:25038040; (Pharyngula:Prim-25, RNA in situ) PMID:25038040
- dachb (dachshund b): (Hatching:Long-pec, RNA in situ) PMID:11850192; (Pharyngula:Prim-5, RNA in situ) PMID:11850192; 6 more
- dla (deltaA): (Pharyngula:Prim-15, RNA in situ) PMID:18583612; (Pharyngula:Prim-15, RNA in situ) PMID:26395281; 3 more
- hoxc4a (homeobox C4a): (Pharyngula:High-pec, RNA in situ) PMID:24082091
- fgf3 (fibroblast growth factor 3): (Pharyngula:Prim-5, RNA in situ) PMID:25934698; (Pharyngula:Prim-5, RNA in situ) PMID:26395281; 14 more
- cd9a (CD9 molecule a): (Pharyngula:Prim-25, RNA in situ) PMID:34847198
- tnfrsf19 (tumor necrosis factor receptor superfamily, member 19): (Pharyngula:Prim-15, RNA in situ) PMID:24466042
- insm1a (INSM transcriptional repressor 1a): (Hatching:Long-pec, RNA in situ) PMID:28824372; (Pharyngula:Prim-5, RNA in situ) PMID:28824372
- jag2b (jagged canonical Notch ligand 2b): (Pharyngula:Prim-5, RNA in situ) PMID:35388409
- f11r.1 (F11 receptor, tandem duplicate 1): (Pharyngula:Prim-25, RNA in situ) PMID:21144052
- itcha (itchy E3 ubiquitin protein ligase a): (Pharyngula:Prim-5, RNA in situ) PMID:25369329
- cd9b (CD9 molecule b): (Pharyngula:Prim-25, RNA in situ) PMID:34847198; (Pharyngula:Prim-25, RNA in situ) PMID:21144052
- sox2 (SRY-box transcription factor 2): (Pharyngula:Prim-15, RNA in situ) PMID:19111617; (Pharyngula:Prim-25, RNA in situ) PMID:32292330
- hoxb8a (homeobox B8a): (Pharyngula:Prim-5, RNA in situ) PMID:24082091; (Pharyngula:Prim-15, RNA in situ) PMID:24082091; 1 more
- fgfr1a (fibroblast growth factor receptor 1a): (Pharyngula:Prim-15, RNA in situ) PMID:18583612; (Pharyngula:Prim-15, RNA in situ) PMID:24990150; 9 more
- wnt10a (wingless-type MMTV integration site family, member 10a): (Pharyngula:Prim-25, RNA in situ) PMID:25600875; (Hatching:Long-pec, RNA in situ) PMID:25600875; 2 more
- notch3 (notch receptor 3): (Pharyngula:Prim-15, RNA in situ) PMID:26395281; (Pharyngula:Prim-5, RNA in situ) PMID:18712783; 1 more
- vangl2 (VANGL planar cell polarity protein 2): (Hatching:Long-pec, RNA in situ) PMID:17124170
- sdc4 (syndecan 4): (Pharyngula:Prim-15, RNA in situ) PMID:25600875
- rspo3 (R-spondin 3): (Pharyngula:Prim-15, RNA in situ) PMID:23637337
- fzd7b (frizzled class receptor 7b): (Pharyngula:Prim-15, RNA in situ) PMID:23349976
- hmx3a (H6 family homeobox 3a): (Pharyngula:Prim-15, RNA in situ) PMID:11025218; (Segmentation:20-25 somites, RNA in situ) PMID:20043901; 3 more
- six1b (SIX homeobox 1b): (Pharyngula:Prim-5, RNA in situ) PMID:17035528
- ndr1 (nodal-related 1): (Pharyngula:Prim-25, RNA in situ) PMID:21144052
- tcf7l1a (transcription factor 7 like 1a): (Pharyngula:Prim-15, RNA in situ) PMID:21862556; (Pharyngula:Prim-15, RNA in situ) PMID:21862557
- rbm24a (RNA binding motif protein 24a): (Pharyngula:Prim-5, RNA in situ) PMID:33036919
- smad5 (SMAD family member 5): (Pharyngula:Prim-5, RNA in situ) PMID:25603803
- tgfb1a (transforming growth factor, beta 1a): (Pharyngula:Prim-5, RNA in situ) PMID:25603803
- dkk2 (dickkopf WNT signaling pathway inhibitor 2): (Pharyngula:Prim-15, RNA in situ) PMID:25038040; (Pharyngula:Prim-25, RNA in situ) PMID:25038040
- gnb4a (G protein subunit beta 4a): (Pharyngula:Prim-15, RNA in situ) PMID:24201188
- phf8 (PHD finger protein 8): (Pharyngula:Prim-15, RNA in situ) PMID:33330448
- ptmab (prothymosin alpha b): (Pharyngula:Prim-5, RNA in situ) PMID:18351673
- gnb1b (G protein subunit beta 1b): (Pharyngula:Prim-15, RNA in situ) PMID:24201188
- cxcr4a (C-X-C motif chemokine receptor 4a): (Pharyngula:Prim-15, RNA in situ) PMID:18515328
- irx2a (iroquois homeobox 2a): (Hatching:Long-pec, RNA in situ) PMID:16217788
- il17rd (interleukin 17 receptor D): (Pharyngula:Prim-15, RNA in situ) PMID:25038040; (Pharyngula:Prim-15, RNA in situ) PMID:24990150; 9 more
- ran (RAN, member RAS oncogene family): (Pharyngula:Prim-5, RNA in situ) PMID:30624971
- alcama (activated leukocyte cell adhesion molecule a): (Pharyngula:Prim-5, immunohistochemistry) PMID:16750657
- sfrp1a (secreted frizzled-related protein 1a): (Segmentation:20-25 somites, RNA in situ) PMID:16545988; (Pharyngula:Prim-5, RNA in situ) PMID:16504595; 1 more
- spry1 (sprouty homolog 1, antagonist of FGF signaling (Drosophila)): (Segmentation:26+ somites, RNA in situ) PMID:18729221
- cdh4 (cadherin 4, type 1, R-cadherin (retinal)): (Pharyngula:Prim-5, RNA in situ) PMID:25603803
- lef1 (lymphoid enhancer binding factor 1): (Pharyngula:Prim-15, RNA in situ) PMID:24082091; (Pharyngula:Prim-15, RNA in situ) PMID:23637337; 20 more
- ackr3b (atypical chemokine receptor 3b): (Pharyngula:Prim-25, RNA in situ) PMID:25600875; (Pharyngula:Prim-25, RNA in situ) PMID:19000839; 19 more
- itchb (itchy E3 ubiquitin protein ligase b): (Pharyngula:Prim-5, RNA in situ) PMID:25369329
- atoh1a (atonal bHLH transcription factor 1a): (Pharyngula:Prim-25, RNA in situ) PMID:18599504; (Pharyngula:Prim-25, RNA in situ) PMID:18330929; 7 more
- lpar2b (lysophosphatidic acid receptor 2b): (Pharyngula:Prim-25, RNA in situ) PMID:29479307; (Pharyngula:Prim-15, RNA in situ) PMID:29479307
- lrp5 (low density lipoprotein receptor-related protein 5): (Pharyngula:Prim-25, RNA in situ) PMID:25038040
- brd2a (bromodomain containing 2a): (Pharyngula:High-pec, RNA in situ) PMID:18402692; (Hatching:Pec-fin, RNA in situ) PMID:18402692
- epcam (epithelial cell adhesion molecule): (Segmentation:26+ somites, RNA in situ) PMID:16552761; (Pharyngula:Prim-25, RNA in situ) PMID:16552761; 2 more
- sdc3 (syndecan 3): (Pharyngula:Prim-15, RNA in situ) PMID:25600875
- shtn1 (shootin 1): (Pharyngula:Prim-25, RNA in situ) PMID:31434971
- cd99 (CD99 molecule): (Pharyngula:Prim-25, RNA in situ) PMID:21144052
- lgr6 (leucine rich repeat containing G protein-coupled receptor 6): (Pharyngula:Prim-5, RNA in situ) PMID:21570488
- med13b (mediator complex subunit 13b): (Pharyngula:Prim-5, RNA in situ) PMID:25137640
- tnfsf10l3 (tumor necrosis factor (ligand) superfamily, member 10 like 3): (Pharyngula:Prim-15, RNA in situ) PMID:16888647
- grhl2b (grainyhead like transcription factor 2b): (Pharyngula:Prim-5, RNA in situ) PMID:21610158
- met (MET proto-oncogene, receptor tyrosine kinase): (Pharyngula:Prim-25, RNA in situ) PMID:19035351; (Pharyngula:Prim-5, RNA in situ) PMID:19035351
- lrp6 (low density lipoprotein receptor-related protein 6): (Pharyngula:Prim-25, RNA in situ) PMID:25038040
- sema3d (sema domain, immunoglobulin domain (Ig), short basic domain, secreted, (semaphorin) 3D): (Hatching:Long-pec, RNA in situ) PMID:27799363; (Hatching:Long-pec, immunohistochemistry) PMID:27799363; 1 more
- hmx2 (H6 family homeobox 2): (Segmentation:20-25 somites, RNA in situ) PMID:20043901; (Pharyngula:Prim-5, RNA in situ) PMID:20043901
- sox3 (SRY-box transcription factor 3): (Pharyngula:Prim-5, RNA in situ) PMID:17195184

Further genes annotated to more specific terms (8):
scn1bb, scrib, ctnnb2, six4b, six1a, her4.1, fzd7a, vangl1
